Phenotype: Hypoplasia of the cochlea
Species: Homo sapiens
Database: Human Phenotype Ontology gene annotations
Description: Developmental hypoplasia of the cochlea.
Identifier: HP:0008586
Synonyms: Hypoplastic cochlea; Underdeveloped cochlea
Parent terms: is a Aplasia/Hypoplasia of the cochlea

Genes with this phenotype in their diseases (9):
- DDX11 (DEAD/H-box helicase 11): Warsaw breakage syndrome (OMIM:613398, 1/1)
- EYA1 (EYA transcriptional coactivator and phosphatase 1): Otofaciocervical Syndrome 1 (OMIM:166780, 1/1); branchiootic syndrome 1 (OMIM:602588); branchiootorenal syndrome 1 (OMIM:113650, 6/15); 1 more
- FOXI1 (forkhead box I1): Pendred syndrome (ORPHA:705, very frequent)
- FOXP2 (forkhead box P2): 7q31 microdeletion syndrome (ORPHA:251061, occasional)
- KCNJ10 (potassium inwardly rectifying channel subfamily J member 10): Pendred syndrome (ORPHA:705, very frequent)
- NEUROG1 (neurogenin 1): cranial dysinnervation disorder, congenital, with absent corneal reflex and developmental delay (OMIM:620469, 1/2)
- SIX1 (SIX homeobox 1): branchiootorenal syndrome 1 (OMIM:113650, 6/15); BOR syndrome (ORPHA:107, frequent)
- SIX5 (SIX homeobox 5): BOR syndrome (ORPHA:107, frequent)
- SLC26A4 (solute carrier family 26 member 4): Pendred syndrome (ORPHA:705, very frequent)
